Organism: Homo sapiens
Source: Enrichr library Rummagene transcription factors
Set type: gene sets mined from supplementary tables of open-access papers
Resource: https://rummagene.com/

Genes (60):
- ABHD11 (abhydrolase domain containing 11)
- AUTS2 (activator of transcription and developmental regulator AUTS2)
- BAZ1B (bromodomain adjacent to zinc finger domain 1B)
- BCL7B (BAF chromatin remodeling complex subunit BCL7B)
- BUD23 (BUD23 rRNA methyltransferase and ribosome maturation factor)
- CALN1 (calneuron 1)
- CASTOR2 (cytosolic arginine sensor for mTORC1 subunit 2)
- CASTOR3P (CASTOR family member 3, pseudogene)
- CCL26 (C-C motif chemokine ligand 26)
- CLDN3 (claudin 3)
- CLIP2 (CAP-Gly domain containing linker protein 2)
- EIF4H (eukaryotic translation initiation factor 4H)
- ELN (elastin)
- FZD9 (frizzled class receptor 9)
- GALNT17 (polypeptide N-acetylgalactosaminyltransferase 17)
- GTF2IRD1 (GTF2I repeat domain containing 1)
- GTF2IRD2 (GTF2I repeat domain containing 2)
- GTF2IRD2B (GTF2I repeat domain containing 2B)
- GUSB (glucuronidase beta)
- HIP1 (huntingtin interacting protein 1)
- LAT2 (linker for activation of T cells family member 2)
- LIMK1 (LIM domain kinase 1)
- METTL27 (methyltransferase like 27)
- MLXIPL (MLX interacting protein like)
- NSUN5 (NOP2/Sun RNA methyltransferase 5)
- NSUN5P2 (NSUN5 pseudogene 2)
- POM121 (POM121 transmembrane nucleoporin)
- POM121B (POM121 transmembrane nucleoporin B (pseudogene))
- POM121C (POM121 transmembrane nucleoporin C)
- POR (cytochrome p450 oxidoreductase)
- RABGEF1 (RAB guanine nucleotide exchange factor 1)
- RCC1L (RCC1 like)
- RFC2 (replication factor C subunit 2)
- RHBDD2 (rhomboid domain containing 2)
- SPDYE4 (speedy/RINGO cell cycle regulator family member E4)
- STX1A (syntaxin 1A)
- TMEM120A (transmembrane protein 120A)
- TMEM248 (transmembrane protein 248)
- TMEM270 (transmembrane protein 270)
- TPST1 (tyrosylprotein sulfotransferase 1)
- TRIM50 (tripartite motif containing 50)
- TYW1 (tRNA-yW synthesizing protein 1 homolog)
- TYW1B (tRNA-yW synthesizing protein 1 homolog B)
- VKORC1L1 (vitamin K epoxide reductase complex subunit 1L1)
- VPS37D (VPS37D subunit of ESCRT-I)
- ZNF107 (zinc finger protein 107)
- ZNF117 (zinc finger protein 117)
- ZNF208 (zinc finger protein 208)
- ZNF490 (zinc finger protein 490)
- ZNF595 (zinc finger protein 595)
- ZNF708 (zinc finger protein 708)
- ZNF716 (zinc finger protein 716)
- ZNF718 (zinc finger protein 718)
- ZNF726 (zinc finger protein 726)
- ZNF728 (zinc finger protein 728)
- ZNF729 (zinc finger protein 729)
- ZNF732 (zinc finger protein 732)
- ZNF90 (zinc finger protein 90)
- ZNF91 (zinc finger protein 91)
- ZNF99 (zinc finger protein 99)

Set: PMC7825356-8844261.f3.docx-70-ZNF736 ZNF736
Study: PMC7825356
